# protein localization to postsynaptic membrane

Organism: Homo sapiens
Source: Gene Ontology annotations
Aspect: biological process
Evidence codes: IEA electronic annotation; ISS sequence or structural similarity

A process in which a protein is transported to, or maintained in, a location within a postsynaptic membrane.

Genes annotated directly (1):
- ZDHHC2 (zDHHC palmitoyltransferase 2): involved in, ISS; IEA

Further genes annotated to more specific terms (31):
- ERBB2 (erb-b2 receptor tyrosine kinase 2)
- STX3 (syntaxin 3)
- GPHN (gephyrin)
- ERBB4 (erb-b2 receptor tyrosine kinase 4)
- DLG4 (discs large MAGUK scaffold protein 4)
- CACNG2 (calcium voltage-gated channel auxiliary subunit gamma 2)
- NETO1 (neuropilin and tolloid like 1)
- LHFPL4 (LHFPL tetraspan subfamily member 4)
- SCRIB (scribble planar cell polarity protein)
- RAB8A (RAB8A, member RAS oncogene family)
- DLG2 (discs large MAGUK scaffold protein 2)
- LRRC7 (leucine rich repeat containing 7)
- NSG1 (neuronal vesicle trafficking associated 1)
- DLG1 (discs large MAGUK scaffold protein 1)
- LGI1 (leucine rich glioma inactivated 1)
- CACNG7 (calcium voltage-gated channel auxiliary subunit gamma 7)
- GIT1 (GIT ArfGAP 1)
- SACM1L (SAC1 like phosphatidylinositide phosphatase)
- CACNG3 (calcium voltage-gated channel auxiliary subunit gamma 3)
- RAB11A (RAB11A, member RAS oncogene family)
- NPTX1 (neuronal pentraxin 1)
- NETO2 (neuropilin and tolloid like 2)
- VPS35 (VPS35 retromer complex component)
- RAPSN (receptor associated protein of the synapse)
- C1QL3 (complement C1q like 3)
- VWC2 (von Willebrand factor C domain containing 2)
- C1QL2 (complement C1q like 2)
- GRIP1 (glutamate receptor interacting protein 1)
- EXOC4 (exocyst complex component 4)
- GRIP2 (glutamate receptor interacting protein 2)
- CNIH3 (cornichon family AMPA receptor auxiliary protein 3)

Identifier: GO:1903539
Synonyms: protein localisation in postsynaptic membrane; protein localisation to postsynaptic membrane; protein localization in postsynaptic membrane
Parent terms: is a protein localization to postsynapse; is a protein localization to membrane; is a protein localization to cell periphery
Child terms with annotated genes: neurotransmitter receptor transport to postsynaptic membrane (11); protein localization to postsynaptic specialization membrane (20)
